Transcription factor: KLF16 (KLF transcription factor 16)
Species: Homo sapiens
Database: ChEA3 tissue library, endocrine glands
Content: genes co-expressed with the factor in samples of this tissue

Co-expressed genes (300):
UBTD1, SF3A2, RAVER1, UBALD2, PRELID1, TRIM62, RAB35, PPP1R18, PHLDA2, PTBP1, RELB, SLC35B2, KCTD17, LRRC59, A4GALT, SZRD1, ADAT3, UBQLN4, COLGALT1, TUBB4B, UBE2Z, RPUSD1, LRFN4, ZNF787, RFK,
CPTP, NELFB, TICAM1, ZNF668, PNMA1, GATAD2A, SHB, TAX1BP3, MFSD12, B4GALT2, CNP, TGFB2, ZMYND19, CCT4, TNFRSF12A, H2AZ1, GGN, CDK16, H2AX, PTTG1, CTU1, NOC2L, PDXP, DEGS1, TGFB1,
CCDC85B, HRAS, EMP3, UBE2G1, YKT6, CSF1, TLCD3A, TRIM25, PHF23, PPP2R5D, DOHH, DAPK3, KCTD5, GPR176, S100A10, FBLIM1, SF3B4, UBE2D1, IER3, ZNF598, GSK3A, TOR1B, S100A3, CDKN2B, TRIR,
RELA, RPS2, RIN1, KRT80, TTYH3, MGLL, HNRNPAB, MGAT4B, TPD52L2, MAD2L2, ZBTB9, PMEPA1, SHANK1, TMEM51, CSPG5, CD151, S100A16, TOX2, VPS18, TMEM201, ST6GALNAC4, PUSL1, DRAP1, LRRC8E, SESN2,
CTXN1, EPHB2, ZSWIM4, ELF4, JPT2, SPINDOC, TUBB3, CDKN2C, HMGB3, KHSRP, SIRT6, FTSJ1, RPSA, ULBP2, TIMP2, EPHA2, PMAIP1, FGF2, HGH1, PPP3R1, CD276, GPRIN1, CARM1, LASP1, LRRC41,
PAQR4, HCN2, TRIM28, TRIM3, TBL3, STIP1, ZNF628, ZBTB17, NSUN2, NLGN2, VOPP1, SH3GL1, PGAP6, CDCA8, HS3ST3A1, NACC1, MARVELD1, PPM1G, LSM14B, MEX3D, ARHGDIA, VDAC1, TUBG1, TCF3, QSOX1,
SLC52A2, ALYREF, UCN2, ANKRD13B, SYDE1, WNT5B, ATAD3A, DNLZ, PDF, STAC, EHD1, CAVIN1, SLC15A4, GNA12, STX1A, MAP2K7, DERL1, RP11-73M18.2, CLCF1, KCMF1, MAPKAPK2, TAF4, CTPS1, GLRB, ACTN1,
SMPD2, MRPL9, PLAUR, FJX1, PFDN1, AIDA, JPT1, FEN1, GIPC1, SLC1A5, TOR4A, FAM168B, CLIC4, SCAF1, MAP1S, UBE2E3, KIFC1, XKR8, RLIG1, FOSL1, CCT7, POLE3, MOB2, ASB6, CHTF18,
GDF1, XRCC4, CH507-9B2.1, YBX1, VARS1, ZC3H18, LIF, TGFBR3L, CERS1, ERH, ABHD8, PKM, ARHGAP23, GLIPR1, TUBA1C, TMEM54, SNAPC2, PPP1R14B, U2AF2, EMC8, BASP1, PFKFB4, STK38, NCS1, GARS1,
RRAS2, LHFPL2, ZNF703, CBX4, MARK4, PATL1, E2F8, KIRREL1, NFKB2, PLAGL2, RP11-565P22.6, VASP, MSANTD3, NXT1, C1QL1, SLCO4A1, BCL9L, SLC35A2, CANT1, TUBB, ZNF296, DNAJC8, ASPHD1, ARL8A, FASTKD5,
RSL1D1, TRAF3, TCF19, OTUB2, CDCA5, VAMP3, GDI1, SMIM3, CHAF1A, BICD2, TAGLN2, ZC3H3, E2F1, DCAF15, PI4K2A, ORAI1, ARSJ, ZBTB12, S100A2, SH2B2, TACC3, FARSA, F12, PHF13, NT5DC2,
ARL6IP1, GPAA1, ARHGEF18, PACC1, CDKN2A, BATF3, KLHL17, SNX9, TPBG, ABHD5, POLD1, ZBED4, IER5, AP2M1, OSER1, TEAD2, LITAF, EIF5A, GRN, CDCA4, SERPINB8, MED1, RIPK2, PAK2, RRP9
